Gene set: PMC7940623-41467 2021 21725 MOESM11 ESM.xlsx-Extended Data Table 9 regulons-BCL11B Extended BCL11B
Species: Homo sapiens
Database: Enrichr library Rummagene transcription factors
Study: PMC7940623
Set type: gene sets mined from supplementary tables of open-access papers
Resource: https://rummagene.com/

Genes (16):
BCL11B, BHLHE40, C1QTNF1, CTTNBP2, DCLK1, LRRC4C, NFIB, PAQR8, PIP5K1B, PON2, POU4F3, PRDM8, SDK1, TMEM100, TSPAN18, ZNF236
